GO term: regulation of neural precursor cell proliferation
Species: Drosophila melanogaster
Database: Gene Ontology annotations
Description: Any process that modulates the frequency, rate or extent of neural precursor cell proliferation.
Identifier: GO:2000177
Parent terms: is a regulation of cell population proliferation
Regulates: regulates neural precursor cell proliferation
Child terms with annotated genes: regulation of neuroblast proliferation (53); negative regulation of neural precursor cell proliferation (21); positive regulation of neural precursor cell proliferation (29)
Aspect: biological process
Evidence codes: IEA electronic annotation; IGI genetic interaction; IMP mutant phenotype

Genes annotated directly (13):
- ase (asense): involved in, IMP PMID:29112852
- cas (castor): involved in, IMP PMID:29112852
- CG12605 (uncharacterized protein): involved in, IEA
- esg (escargot): involved in, IMP PMID:29112852; IEA
- hb (hunchback): involved in, IMP PMID:29112852
- Kah (Kahuli): involved in, IEA
- Kr (Kruppel): involved in, IMP PMID:29112852
- nub (nubbin): involved in, IGI with pdm2 PMID:29112852
- pdm2 (POU domain protein 2): involved in, IGI with nub PMID:29112852
- scrt (scratch): involved in, IEA
- sna (snail): involved in, IMP PMID:29112852; IEA
- SoxN (SoxNeuro): involved in, IMP PMID:29112852
- wor (worniu): involved in, IGI with CycE PMID:29112852; IMP PMID:29112852; IEA

Further genes annotated to more specific terms (53):
brat, InR, N, Ctr9, numb, sd, btd, aPKC, mor, daw, mir-124, Hsp83, mir-279, HDAC1, trol, l(2)gl, E(z), dpn, E(spl)m3-HLH, HDAC3, ana, Mob4, Actbeta, E(spl)mgamma-HLH, Snr1,
bun, hh, nerfin-1, zld, Smox, klu, wts, Dap160, erm, Bap60, polo, mts, mir-ban, Fmr1, babo, Cka, pnt, MAGE, Vsx1, Rheb, hpo, tws, brm, Cdc37, pros,
E(spl)mbeta-HLH, osa, E(spl)mdelta-HLH
